# PD095988

Organism: Homo sapiens
Source: Probes & Drugs

Targets (6):
- AMPC: biochemical pActivity 5.35
- MEN1 (menin 1): biochemical pActivity 4.55
- PABPC1 (poly(A) binding protein cytoplasmic 1): biochemical pActivity 4.83
- KMT2A (lysine methyltransferase 2A): biochemical pActivity 4.55
- REV: biochemical pActivity 5.2
- GLD-1: biochemical pActivity 5.34
